# clenbuterol

Organism: Homo sapiens
Source: DSigDB
Evidence: text mining of abstracts

Genes named with it (2):
- IGF2R (insulin like growth factor 2 receptor): PMID 22993195, 22993195, 22154081, 22154081, 21397538, 21397538
- IL10 (interleukin 10): PMID 21035874, 21035874, 24033504, 20193756, 20193756
